# protein serine/threonine kinase inhibitor activity

Organism: Bos taurus
Source: Gene Ontology annotations
Aspect: molecular function
Evidence codes: IBA biological aspect of ancestor; IEA electronic annotation; ISS sequence or structural similarity

Binds to and stops, prevents or reduces the activity of a protein serine/threonine kinase.

Genes annotated directly (4):
- INKA1 (inka box actin regulator 1): enables, IEA; IBA
- INKA2 (inka box actin regulator 2): enables, IEA; ISS; IBA
- PREX2 (phosphatidylinositol-3,4,5-trisphosphate dependent Rac exchange factor 2): enables, IBA
- PREX1 (phosphatidylinositol-3,4,5-trisphosphate dependent Rac exchange factor 1): enables, IBA

Genes annotated directly: enables, IEA (15):
- RASIP1 (Ras interacting protein 1)
- SPRY2 (sprouty RTK signaling antagonist 2)
- HSPA5 (heat shock protein family A (Hsp70) member 5)
- TRIB3 (tribbles pseudokinase 3)
- CIB1 (calcium and integrin binding 1)
- MACROH2A1 (macroH2A.1 histone)
- AKT1S1 (AKT1 substrate 1)
- LRP6 (LDL receptor related protein 6)
- SPRED2 (sprouty related EVH1 domain containing 2)
- ATAD3A (ATPase family, AAA domain containing 3A)
- RPTOR (regulatory associated protein of MTOR complex 1)
- DEPTOR (DEP domain containing MTOR interacting protein)
- PPEF2 (protein phosphatase with EF-hand domain 2)
- SPRED1 (sprouty related EVH1 domain containing 1)
- PRKAR1A (protein kinase cAMP-dependent type I regulatory subunit alpha)

Further genes annotated to more specific terms (22):
- CAMK2N1 (calcium/calmodulin dependent protein kinase II inhibitor 1)
- CAMK2N2 (calcium/calmodulin dependent protein kinase II inhibitor 2)
- CASP3 (caspase 3)
- CDKN1A (cyclin dependent kinase inhibitor 1A)
- CDKN1B (cyclin dependent kinase inhibitor 1B)
- CDKN1C (cyclin dependent kinase inhibitor 1C)
- CDKN2A (cyclin dependent kinase inhibitor 2A)
- CDKN2B (cyclin dependent kinase inhibitor 2B)
- CDKN2C (cyclin dependent kinase inhibitor 2C)
- CDKN2D (cyclin dependent kinase inhibitor 2D)
- HEXIM1 (HEXIM P-TEFb complex subunit 1)
- HEXIM2 (HEXIM P-TEFb complex subunit 2)
- HSPB1 (heat shock protein family B (small) member 1)
- KAT2B (lysine acetyltransferase 2B)
- PKIA (cAMP-dependent protein kinase inhibitor alpha)
- PKIB (cAMP-dependent protein kinase inhibitor beta)
- PKIG (cAMP-dependent protein kinase inhibitor gamma)
- PRKAG2 (protein kinase AMP-activated non-catalytic subunit gamma 2)
- PRKAR1B (protein kinase cAMP-dependent type I regulatory subunit beta)
- PRKAR2A (protein kinase cAMP-dependent type II regulatory subunit alpha)
- PRKAR2B (protein kinase cAMP-dependent type II regulatory subunit beta)
- RAB13 (RAB13, member RAS oncogene family)

Identifier: GO:0030291
Parent terms: is a protein kinase inhibitor activity
Child terms with annotated genes: cyclin-dependent protein serine/threonine kinase inhibitor activity (11); cAMP-dependent protein kinase inhibitor activity (9); protein kinase C inhibitor activity (1); calcium-dependent protein kinase inhibitor activity (3)
